Gene set: Ulnar deviation of the fingers
Species: Homo sapiens
Database: Enrichr library DisGeNET
Set type: genes associated with a disease
Resource: https://www.disgenet.org

Genes (24):
- MYBPC1 (myosin binding protein C1)
- FBN2 (fibrillin 2)
- KLHL7 (kelch like family member 7)
- LIFR (LIF receptor subunit alpha)
- ASXL1 (ASXL transcriptional regulator 1)
- FLNA (filamin A)
- MYH3 (myosin heavy chain 3)
- BMPR1B (bone morphogenetic protein receptor type 1B)
- TPM2 (tropomyosin 2)
- HRAS (HRas proto-oncogene, GTPase)
- RAB3GAP1 (RAB3 GTPase activating protein catalytic subunit 1)
- RAB3GAP2 (RAB3 GTPase activating non-catalytic protein subunit 2)
- CD96 (CD96 molecule)
- WNT7A (Wnt family member 7A)
- HOXD13 (homeobox D13)
- SLC26A2 (solute carrier family 26 member 2)
- TNNT3 (troponin T3, fast skeletal type)
- TNNI2 (troponin I2, fast skeletal type)
- PAX3 (paired box 3)
- SHOX (SHOX homeobox)
- MAP3K7 (mitogen-activated protein kinase kinase kinase 7)
- NALCN (sodium leak channel, non-selective)
- GDF5 (growth differentiation factor 5)
- TBX22 (T-box transcription factor 22)
